syt6b
Danio rerio, FishEnrichr library GO Biological Process 2018

Set type: genes annotated to a Gene Ontology biological process

Genes (20):
rab8a, rab8b, si:ch211-208k15, si:ch211-266g18, si:dkey-13a21, stx1a, stx1b, stx5a, stx5al, syt3, syt4, syt6a, syt7a, syt7b, syt8, sytl2a, sytl2b, tmem175, uvrag, zgc:101731
